Organism: Homo sapiens
Source: Human Phenotype Ontology gene annotations

Genes with this phenotype in their diseases (2):
- EBP (EBP cholestenol delta-isomerase): MEND syndrome (ORPHA:401973, frequent)
- NOG (noggin): multiple synostoses syndrome 1 (OMIM:186500, 1/5)

Phenotype: Asymmetry of the mouth
The presence of an asymmetric mouth.
Identifier: HP:0009941
Synonyms: Canted mouth; Crooked mouth; Tilted mouth; Uneven mouth
Parent terms: is a Abnormality of mouth shape
